microRNA set: ganglioside metabolic process (GO:0001573)
Species: Mus musculus
Database: miEAA, GO Annotations indirect mature

microRNAs (4):
- mmu-miR-17-5p
- mmu-miR-758-3p
- mmu-miR-15a-5p
- mmu-miR-301b-3p
